# mitotic spindle assembly checkpoint signaling

Organism: Xenopus laevis
Source: Gene Ontology annotations
Aspect: biological process
Evidence codes: IEA electronic annotation; IMP mutant phenotype; ISS sequence or structural similarity

A mitotic cell cycle checkpoint that delays mitotic sister chromatid separation and consequently the mitotic metaphase/anaphase transition until the spindle is correctly assembled and chromosomes are attached to the spindle. Spindle assembly checkpoint signaling begins with the activated Mph family kinase, and results in the inhibition of the Anaphase Promoting Complex and its activator Sleepy/Cdc20 by the mitotic checkpoint complex (MCC).

Genes annotated directly (2):
- zw10.L (zw10 kinetochore protein L homeolog): acts upstream of or within, IMP PMID:15824131
- kntc1.L (kinetochore associated 1 L homeolog): acts upstream of or within, IMP PMID:15824131

Genes annotated directly: acts upstream of or within, IEA (5):
- bub1b.L (BUB1B, mitotic checkpoint serine/threonine kinase L homeolog)
- bub1.L (BUB1 mitotic checkpoint serine/threonine kinase L homeolog)
- spdl1.S (spindle apparatus coiled-coil protein 1 S homeolog)
- spdl1.L (spindle apparatus coiled-coil protein 1 L homeolog)
- mad1l1.L (mitotic arrest deficient 1 like 1 L homeolog)

Genes annotated directly: acts upstream of or within, ISS (4):
atm.L, tpr.S, znf207.S, zwilch.S

Identifier: GO:0007094
Synonyms: mitotic cell cycle spindle assembly checkpoint; mitotic checkpoint; mitotic spindle assembly checkpoint; mitotic spindle assembly checkpoint signalling; signal transduction involved in mitotic cell cycle spindle assembly checkpoint; signal transduction involved in mitotic spindle assembly checkpoint
Parent terms: is a negative regulation of mitotic metaphase/anaphase transition; is a spindle assembly checkpoint signaling; is a mitotic spindle checkpoint signaling
